Organism: Mus musculus
Source: Alliance of Genome Resources curated wild-type expression
Aspect: anatomical structure

Genes expressed here (5):
- Tcf7l1 (transcription factor 7 like 1 (T cell specific, HMG box)): (TS28, immunohistochemistry) PMID:11731231
- Tcf7l2 (transcription factor 7 like 2, T cell specific, HMG box): (TS28, immunohistochemistry) PMID:11731231
- Krt19 (keratin 19): (TS28, knock-in reporter) PMID:11062258
- Ctnnb1 (catenin beta 1): (TS28, immunohistochemistry) PMID:11731231
- Krt76 (keratin 76): (TS28, knock-in reporter) PMID:25340345

Further genes annotated to more specific terms (52):
Gja5 Gba1 Ptgs2 Fa2h Lats2 Traf6 Cyp2b19 Krt17 Runx1 B3galt2 Tsku Notch1 Mki67 Ppm1g Cers4 Celsr2 Hmgn1 Gjb5 Lgr6 Pax6 Fabp5 Lmbr1l Fzd6 Crabp2 Fasn
Runx3 Lmo4 Adipor2 Slc27a4 Mapkapk2 Gjb3 Limk2 Gsk3b Ppard Atp8a1 Krt18 Foxa1 Cds2 Krt14 Krt79 Barx1 Esrra Nsdhl Myc Krt75 Klf5 Lrig1 Fzd1 Gja1 Runx2
Cthrc1 Barx2

Structure: skin gland
Identifier: EMAPA:35774
Parent terms: is a integumental system gland; part of skin
Child terms with annotated genes: sebaceous gland (48); sweat gland (8)
